# metanephros (part 10 of 13)

Organism: Mus musculus
Source: Alliance of Genome Resources curated wild-type expression
Aspect: anatomical structure
Further genes annotated only to more specific terms: 915

Genes expressed here, continued:
- Ppan: (TS28, RT-PCR) PMID:35554497
- Ppara: (TS28, western) PMID:22154759; (TS22, RT-PCR) PMID:22154759; 5 more
- Ppard: (TS28, RT-PCR); (TS28, RT-PCR) PMID:22154759; 4 more
- Pparg: (TS27, RT-PCR) PMID:22154759; (TS28, RT-PCR) PMID:23840343; 6 more
- Ppat: (TS22, RNA in situ) PMID:14681479; (TS23, RNA in situ) PMID:21267068
- Ppcdc (phosphopantothenoylcysteine decarboxylase): (TS22, RNA in situ) PMID:14681479
- Ppfia1 (protein tyrosine phosphatase, receptor type, f polypeptide (PTPRF), interacting protein (liprin), alpha 1): (TS28, western) PMID:21618221
- Ppfibp2: (TS28, northern) PMID:9199242; (TS28, RT-PCR) PMID:9199242
- Ppia: (TS28, RT-PCR) PMID:28663368; (TS28, northern) PMID:9559670
- Ppil1: (TS23, RNA in situ) PMID:21267068
- Ppip5k1: (TS24, RNA in situ) PMID:15226823
- Ppip5k2: (TS23, RNA in situ) PMID:21267068; (TS28, knock-in reporter) PMID:24194600
- Ppm1d: (TS28, RT-PCR) PMID:10756097
- Ppm1e: (TS28, RT-PCR) PMID:31202927
- Ppm1f: (TS28, RT-PCR)
- Ppm1g: (TS28, knock-in reporter); (TS28, northern) PMID:8649829; 1 more
- Ppm1l: (TS26, RNA in situ)
- Ppm1m: (TS28, northern) PMID:14654243
- Ppox: (TS28, RT-PCR)
- Ppp1r11: (TS28, northern) PMID:17342733; (TS28, RT-PCR) PMID:17342733
- Ppp1r14b: (TS28, northern) PMID:8670283; (TS23, RNA in situ)
- Ppp1r15a: (TS28, northern) PMID:12824288
- Ppp1r16b: (TS28, northern) PMID:12638124; (TS23, RNA in situ) PMID:21267068
- Ppp1r1a: (TS21, immunohistochemistry) PMID:10960791; (TS22, immunohistochemistry) PMID:10960791; 6 more
- Ppp1r26: (TS28, knock-in reporter) PMID:24194600
- Ppp1r35: (TS28, knock-in reporter) PMID:24194600
- Ppp1r3b (protein phosphatase 1, regulatory subunit 3B): (TS28, northern) PMID:16949035
- Ppp1r3c: (TS21, RNA in situ); (TS23, RNA in situ)
- Ppp1r3g: (TS28, RT-PCR) PMID:31202927
- Ppp1r9a: (TS28, northern) PMID:12840045
- Ppp1r9b: (TS28, knock-in reporter) PMID:24194600
- Ppp2ca: (TS22, RNA in situ) PMID:14681479
- Ppp2cb: (TS28, knock-in reporter) PMID:24194600
- Ppp2r3a: (TS28, northern) PMID:18715506
- Ppp2r3d: (TS28, northern) PMID:9927208; (TS28, northern) PMID:18715506
- Ppp2r5a: (TS28, northern) PMID:15095873
- Ppp2r5b: (TS28, northern) PMID:15095873
- Ppp2r5c: (TS27, RT-PCR) PMID:16309881; (TS28, northern) PMID:15095873; 2 more
- Ppp2r5d: (TS28, northern) PMID:15095873
- Ppp2r5e: (TS28, northern) PMID:15095873
- Ppp3ca: (TS23, RNA in situ) PMID:21267068
- Ppp4r2: (TS28, knock-in reporter) PMID:24194600
- Ppp6r2: (TS28, knock-in reporter) PMID:24194600
- Ppt1: (TS22, RNA in situ) PMID:14681479
- Ppt2: (TS28, knock-in reporter) PMID:24194600
- Pptc7: (TS28, knock-in reporter) PMID:24194600
- Prc1: (TS20, RNA in situ); (TS22, RNA in situ) PMID:14681479
- Prcc: (TS28, northern) PMID:11435707
- Prdm1: (TS21, RNA in situ)
- Prdm10: (TS28, RT-PCR) PMID:20132732; (TS28, immunohistochemistry) PMID:20132732
- Prdm14: (TS28, RT-PCR) PMID:19043588
- Prdm15: (TS28, RT-PCR) PMID:12466854
- Prdm16: (TS22, RNA in situ) PMID:19853285
- Prdm4: (TS28, knock-in reporter) PMID:24194600; (TS28, northern) PMID:23918801
- Prdm6: (TS28, RT-PCR) PMID:16537907; (TS28, northern) PMID:17662997
- Prdx1: (TS28, RT-PCR) PMID:10548725; (TS26, RNA in situ); 3 more
- Prdx2: (TS22, RNA in situ) PMID:14681479; (TS28, RT-PCR); 1 more
- Prdx3: (TS22, RNA in situ) PMID:14681479; (TS28, RT-PCR)
- Prdx5: (TS28, northern) PMID:10753630; (TS28, western) PMID:10753630
- Prdx6: (TS22, RNA in situ) PMID:14681479; (TS28, northern) PMID:10395907; 1 more
- Prdx6b: (TS22, RNA in situ) PMID:14681479
- Prelid1: (TS28, northern) PMID:22666421
- Prelid2: (TS23, RNA in situ) PMID:19847657; (TS21, RNA in situ) PMID:19847657; 1 more
- Prep: (TS28, knock-in reporter) PMID:24194600
- Prickle1: (TS20, RNA in situ) PMID:14516664; (TS28, RT-PCR) PMID:17868671
- Prickle2: (TS23, RNA in situ); (TS28, RT-PCR) PMID:17868671; 1 more
- Prim1: (TS22, RNA in situ) PMID:14681479
- Prim2: (TS22, RNA in situ) PMID:14681479
- Primpol (primase and polymerase (DNA-directed)): (TS28, knock-in reporter) PMID:24194600
- Prkaa1: (TS26, western) PMID:40247090
- Prkaa2: (TS26, western) PMID:40247090; (TS28, knock-in reporter) PMID:24194600
- Prkab1 (protein kinase, AMP-activated, beta 1 non-catalytic subunit): (TS28, knock-in reporter) PMID:24194600
- Prkab2: (TS28, knock-in reporter) PMID:24194600
- Prkaca: (TS28, RT-PCR); (TS27, western) PMID:22641646; 1 more
- Prkacb: (TS28, RT-PCR)
- Prkag2: (TS28, RT-PCR) PMID:22683324; (TS22, RNA in situ) PMID:14681479
- Prkar1b: (TS22, RNA in situ) PMID:14681479; (TS28, RT-PCR)
- Prkar2a: (TS28, RT-PCR); (TS26, western) PMID:26582204
- Prkca: (TS28, RT-PCR)
- Prkcd: (TS28, RT-PCR); (TS21, immunohistochemistry) PMID:23305608
- Prkce: (TS21, immunohistochemistry) PMID:23639204
- Prkcg: (TS28, RT-PCR); (TS28, RT-PCR) PMID:18603407
- Prkch: (TS28, RT-PCR); (TS28, knock-in reporter) PMID:24194600
- Prkci: (TS22, RNA in situ) PMID:16931174; (TS24, RNA in situ) PMID:16931174; 1 more
- Prkcq: (TS28, knock-in reporter) PMID:24194600; (TS28, RT-PCR)
- Prkcsh: (TS28, knock-in reporter) PMID:24194600
- Prkcz: (TS20, RNA in situ) PMID:16931174; (TS22, RNA in situ) PMID:14681479; 4 more
- Prkd1: (TS28, RT-PCR); (TS26, RNA in situ) PMID:16377259
- Prkd2: (TS22, RNA in situ) PMID:16377259
- Prkg1: (TS28, knock-in reporter) PMID:24194600
- Prkn: (TS28, RNA in situ) PMID:15063093; (TS26, RNA in situ) PMID:15063093; 4 more
- Prkra: (TS21, western) PMID:29467169; (TS21, RT-PCR) PMID:29467169
- Prkx (protein kinase, X-linked): (TS27, western) PMID:22641646; (TS28, RT-PCR) PMID:10729225; 3 more
- Prlr: (TS23, RT-PCR) PMID:8766947; (TS26, RT-PCR) PMID:8766947; 2 more
- Prmt1: (TS28, northern) PMID:10848611; (TS28, RT-PCR) PMID:10848611
- Prmt2: (TS28, RT-PCR) PMID:12466854; (TS22, RNA in situ) PMID:14681479
- Prmt3: (TS28, RT-PCR) PMID:19362146
- Prmt8: (TS28, RT-PCR) PMID:19362146
- Prnp: (TS28, RNA in situ); (TS26, immunohistochemistry) PMID:17504807; 4 more
- Prodh: (TS28, knock-in reporter) PMID:24194600; (TS28, RT-PCR) PMID:14614146
- Prodh2: (TS26, RNA in situ); (TS23, RNA in situ); 2 more
- Prok1: (TS28, RNA in situ) PMID:12746324; (TS28, RT-PCR) PMID:12746324; 1 more
- Prok2: (TS28, RT-PCR) PMID:12746324
- Prokr1: (TS28, RNA in situ); (TS28, knock-in reporter) PMID:24194600
- Prokr2: (TS28, RT-PCR) PMID:12617826; (TS28, RT-PCR) PMID:12746324
- Prom1: (TS28, western) PMID:9356465; (TS28, western) PMID:10587575; 1 more
- Prom2: (TS28, knock-in reporter) PMID:24194600
- Prox1: (TS26, RT-PCR) PMID:20843830
- Prpf18: (TS28, knock-in reporter) PMID:24194600
- Prpf19 (pre-mRNA processing factor 19): (TS20, RNA in situ)
- Prpf3: (TS23, RT-PCR) PMID:21283520; (TS28, knock-in reporter) PMID:24194600; 2 more
- Prpf31: (TS23, RT-PCR) PMID:21283520; (TS28, RT-PCR) PMID:21283520
- Prpf38b: (TS28, knock-in reporter) PMID:24194600
- Prpf4: (TS28, RT-PCR) PMID:21283520; (TS28, western) PMID:21283520; 1 more
- Prpf40a: (TS22, RNA in situ) PMID:14681479
- Prpf6: (TS28, knock-in reporter) PMID:24194600
- Prpf8: (TS28, northern) PMID:11275560; (TS23, RT-PCR) PMID:21283520; 1 more
- Prr15: (TS28, RT-PCR) PMID:31202927
- Prr15l: (TS23, RNA in situ) PMID:21267068; (TS28, knock-in reporter) PMID:24194600
- Prr35: (TS28, knock-in reporter) PMID:24194600
- Prr5l: (TS26, RNA in situ)
- Prrx1: (TS23, RNA in situ); (TS28, northern) PMID:1383943; 1 more
- Prrx2: (TS22, RNA in situ) PMID:14681479; (TS24, RT-PCR) PMID:12713735
- Prss12: (TS28, western) PMID:17586728; (TS28, RT-PCR)
- Prss2: (TS28, knock-in reporter) PMID:24194600
- Prss23: (TS21, RNA in situ); (TS23, RNA in situ) PMID:21267068
- Prss40: (TS28, knock-in reporter) PMID:24194600
- Prss8: (TS28, RNA in situ); (TS28, knock-in reporter) PMID:24194600; 2 more
- Prune1: (TS28, knock-in reporter) PMID:24194600
- Psap: (TS28, RT-PCR) PMID:15469878; (TS28, RT-PCR); 1 more
- Psat1: (TS22, RNA in situ) PMID:14681479
- Psd: (TS28, RT-PCR) PMID:16707115
- Psd2: (TS28, RT-PCR) PMID:16707115; (TS20, RNA in situ); 1 more
- Psd3 (pleckstrin and Sec7 domain containing 3): (TS28, RT-PCR) PMID:16707115
- Psd4: (TS28, knock-in reporter) PMID:24194600; (TS28, RT-PCR) PMID:16707115
- Psen1: (TS28, RT-PCR); (TS28, knock-in reporter) PMID:24194600
- Psg17: (TS28, RT-PCR) PMID:8618851
- Pskh1: (TS28, RT-PCR) PMID:15537664; (TS28, knock-in reporter) PMID:24194600
- Psma1: (TS23, RNA in situ) PMID:21267068
- Psmb10: (TS28, RT-PCR) PMID:15537664
- Psmc1: (TS28, RT-PCR)
- Psmc2: (TS20, RNA in situ)
- Psmc3: (TS22, RNA in situ) PMID:14681479
- Psmc3ip: (TS23, RNA in situ) PMID:28705898
- Psmc5: (TS28, northern) PMID:9173976; (TS28, northern) PMID:8598193
- Psmc6: (TS28, knock-in reporter) PMID:24194600
- Psmd12: (TS23, RNA in situ) PMID:21267068
- Psmd5: (TS28, knock-in reporter) PMID:24194600
- Psmd7: (TS28, northern) PMID:2824282
- Psmd9 (proteasome (prosome, macropain) 26S subunit, non-ATPase, 9): (TS28, RT-PCR) PMID:15939374
- Psme1: (TS28, knock-in reporter) PMID:24194600
- Psme3: (TS21, RNA in situ)
- Psme3ip1: (TS23, RNA in situ) PMID:21267068
- Psmf1: (TS28, knock-in reporter) PMID:24194600
- Psmg1: (TS22, RNA in situ) PMID:12466854; (TS28, northern) PMID:10872820; 2 more
- Pspc1: (TS20, RNA in situ)
- Psph: (TS22, RNA in situ) PMID:14681479
- Psrc1: (TS23, RNA in situ) PMID:28705898
- Pstpip1 (proline-serine-threonine phosphatase-interacting protein 1): (TS28, northern) PMID:10460589; (TS28, northern) PMID:9265651
- Ptbp1: (TS28, northern) PMID:11231079; (TS24, knock-in reporter) PMID:21423341; 2 more
- Ptbp2: (TS22, RNA in situ) PMID:14681479; (TS28, western) PMID:27791185; 1 more
- Ptcd3: (TS28, knock-in reporter) PMID:24194600
- Ptch1: (TS21, RT-PCR) PMID:24852369; (TS28, RNA in situ); 7 more
- Ptch2: (TS28, RT-PCR) PMID:9858693; (TS28, RT-PCR); 2 more
- Ptdss1: (TS28, northern) PMID:12361952; (TS22, RNA in situ) PMID:14681479
- Ptdss2: (TS28, northern) PMID:12361952
- Pten (phosphatase and tensin homolog): (TS23, RNA in situ) PMID:10381580; (TS23, RT-PCR) PMID:24003036; 1 more
- Pter: (TS23, RNA in situ); (TS28, RNA in situ); 1 more
- Ptgdr: (TS28, RT-PCR)
- Ptger1: (TS28, RT-PCR); (TS28, RT-PCR) PMID:35037469; 4 more
- Ptger2: (TS26, RT-PCR) PMID:35037469; (TS28, knock-in reporter) PMID:24194600; 4 more
- Ptger3: (TS26, RT-PCR) PMID:35037469; (TS24, RT-PCR) PMID:35037469; 3 more
- Ptger4: (TS24, RT-PCR) PMID:35037469; (TS26, RT-PCR) PMID:35037469; 2 more
- Ptges: (TS22, RNA in situ) PMID:14681479
- Ptges2: (TS22, RNA in situ) PMID:14681479
- Ptgir: (TS28, RT-PCR)
- Ptgis: (TS28, RT-PCR) PMID:12745259; (TS22, RNA in situ) PMID:14681479
- Ptgs1: (TS26, western) PMID:20236942; (TS22, RNA in situ) PMID:14681479
- Ptgs2: (TS28, western) PMID:12087061
- Ptk2 (PTK2 protein tyrosine kinase 2): (TS27, western) PMID:10417825; (TS23, western) PMID:10417825; 8 more
- Ptk7: (TS28, knock-in reporter) PMID:24194600; (TS28, northern) PMID:15019986
- Ptma: (TS22, RNA in situ) PMID:8866647; (TS26, RNA in situ) PMID:8866647; 2 more
- Ptms: (TS28, knock-in reporter) PMID:24194600
- Ptn (pleiotrophin): (TS28, RT-PCR) PMID:9325176; (TS21, immunohistochemistry) PMID:11546745; 2 more
- Ptndt: (TS28, RT-PCR) PMID:30643194; (TS25, RT-PCR) PMID:30643194
- Ptp4a1: (TS20, RNA in situ) PMID:10194868; (TS21, RNA in situ) PMID:10194868; 2 more
- Ptp4a2: (TS20, RNA in situ)
- Ptp4a3: (TS28, western) PMID:23555575; (TS26, RNA in situ)
- Ptpdc1 (protein tyrosine phosphatase domain containing 1): (TS28, knock-in reporter) PMID:24194600
- Ptpmt1 (protein tyrosine phosphatase, mitochondrial 1): (TS28, RT-PCR) PMID:15247229; (TS28, RT-PCR) PMID:21986498
- Ptpn1: (TS23, western) PMID:11832424; (TS28, western) PMID:11832424; 1 more
- Ptpn11: (TS27, western) PMID:11832424; (TS23, western) PMID:11832424; 2 more
- Ptpn12: (TS27, western) PMID:11832424; (TS28, western) PMID:11832424; 1 more
- Ptpn13: (TS28, northern) PMID:7832766
- Ptpn14: (TS28, knock-in reporter) PMID:24194600; (TS23, RNA in situ) PMID:21267068
- Ptpn18: (TS27, RNA in situ) PMID:8875997; (TS23, RNA in situ) PMID:8875997; 4 more
- Ptpn2: (TS28, northern) PMID:1731319
- Ptpn20: (TS28, knock-in reporter) PMID:24194600
- Ptpn23: (TS28, northern) PMID:19378249
- Ptpn3: (TS23, RNA in situ) PMID:21267068
- Ptpn4: (TS28, RT-PCR) PMID:19107198
- Ptpn5 (protein tyrosine phosphatase, non-receptor type 5): (TS28, knock-in reporter) PMID:24194600
- Ptpn9 (protein tyrosine phosphatase, non-receptor type 9): (TS28, northern) PMID:16330817
- Ptpra: (TS21, RNA in situ) PMID:8887319; (TS21, immunohistochemistry) PMID:8887319; 4 more
- Ptprb: (TS28, northern) PMID:10557082; (TS28, RT-PCR) PMID:10557082
- Ptprd: (TS22, RNA in situ) PMID:14681479; (TS28, western) PMID:27026654
- Ptprf: (TS22, RNA in situ) PMID:9784606
- Ptprk (protein tyrosine phosphatase receptor type K): (TS28, northern) PMID:9510027; (TS22, RNA in situ) PMID:9510027; 1 more
- Ptprm: (TS28, northern) PMID:9510027; (TS26, RNA in situ) PMID:9510027; 1 more
- Ptpro: (TS26, northern) PMID:7592997; (TS23, RNA in situ); 6 more
- Ptprs: (TS26, northern) PMID:7529177; (TS28, knock-in reporter) PMID:24194600; 1 more
- Ptprt: (TS22, RNA in situ) PMID:14681479; (TS22, RNA in situ) PMID:17953485
- Ptpru: (TS28, northern) PMID:9272866; (TS28, northern) PMID:9054423; 2 more
- Ptprv: (TS28, northern) PMID:15042706
- Ptprz1: (TS20, RNA in situ)
- Pts: (TS28, knock-in reporter) PMID:24194600
- Pttg1ip: (TS28, RT-PCR) PMID:12466854; (TS22, RNA in situ) PMID:14681479; 1 more
- Pum2: (TS28, northern) PMID:11780640; (TS28, knock-in reporter) PMID:24194600
- Pvalb: (TS28, RT-PCR)
- Pwp2: (TS22, RNA in situ) PMID:12466854; (TS28, RT-PCR) PMID:12466854
- Pwwp3a: (TS23, RNA in situ) PMID:21267068
- Pxn: (TS25, western) PMID:10417825; (TS27, western) PMID:10417825; 3 more
- Pycard: (TS28, northern) PMID:11139337
- Pycr1 (pyrroline-5-carboxylate reductase 1): (TS28, knock-in reporter) PMID:24194600
- Pycr2: (TS22, RNA in situ) PMID:14681479
- Pygl (liver glycogen phosphorylase): (TS22, RNA in situ) PMID:14681479
- Pygo1: (TS26, immunohistochemistry) PMID:17425782
- Pygo2: (TS23, RNA in situ) PMID:21267068; (TS26, immunohistochemistry) PMID:17425782; 3 more
- Pyroxd1: (TS28, western) PMID:41772734
- Qars1: (TS22, RNA in situ) PMID:14681479
- Qdpr: (TS22, RNA in situ) PMID:14681479
- Qpct (glutaminyl-peptide cyclotransferase (glutaminyl cyclase)): (TS23, RNA in situ) PMID:26447138; (TS23, RT-PCR) PMID:26447138
- Qprt: (TS22, RNA in situ) PMID:14681479
- Qrich1: (TS28, RT-PCR) PMID:30281152
- Qsox1: (TS27, immunohistochemistry) PMID:18034316
- Qtrt1: (TS22, RNA in situ) PMID:14681479
- R3hcc1l: (TS28, knock-in reporter) PMID:24194600
- R3hdm1: (TS28, knock-in reporter) PMID:24194600
- Rab11a: (TS28, knock-in reporter) PMID:24194600
- Rab11b: (TS28, RT-PCR) PMID:15112104
- Rab11fip3: (TS28, RT-PCR) PMID:17089410; (TS27, RT-PCR) PMID:17089410
- Rab11fip4: (TS27, RT-PCR) PMID:17089410; (TS28, RT-PCR) PMID:17089410
- Rab11fip5: (TS28, knock-in reporter) PMID:24194600
- Rab13: (TS21, RNA in situ) PMID:41155247
- Rab17: (TS28, northern) PMID:8486736; (TS28, western) PMID:22291024; 8 more
- Rab20: (TS27, RT-PCR) PMID:16565260; (TS28, RT-PCR) PMID:16565260; 2 more
- Rab23: (TS28, knock-in reporter) PMID:24194600
- Rab24: (TS28, knock-in reporter) PMID:24194600
- Rab27b: (TS28, knock-in reporter) PMID:24194600
- Rab32: (TS28, knock-in reporter) PMID:24194600
- Rab34: (TS28, knock-in reporter) PMID:24194600
- Rab35: (TS28, knock-in reporter) PMID:24194600
- Rab36: (TS28, knock-in reporter) PMID:24194600
- Rab3gap2: (TS28, knock-in reporter) PMID:24194600
- Rab3ip: (TS28, northern) PMID:7655516; (TS28, RT-PCR) PMID:7655516; 1 more
- Rab40c: (TS28, knock-in reporter) PMID:24194600
- Rab43: (TS28, knock-in reporter) PMID:24194600
- Rab4a: (TS28, knock-in reporter) PMID:24194600
- Rab5a (RAB5A, member RAS oncogene family): (TS28, knock-in reporter) PMID:24194600
- Rab5c: (TS22, northern) PMID:8486736; (TS28, northern) PMID:8486736; 6 more
- Rab6a: (TS28, western) PMID:20360680
- Rab6b: (TS28, western) PMID:20360680
- Rab8a: (TS26, RT-PCR) PMID:40247090
- Rabac1: (TS28, knock-in reporter) PMID:24194600
- Rabgap1l (RAB GTPase activating protein 1-like): (TS28, northern) PMID:10585558
- Rabggtb: (TS28, northern) PMID:7544156
- Rabl2: (TS28, knock-in reporter) PMID:24194600
- Rabl6: (TS28, knock-in reporter) PMID:24194600
- Racgap1: (TS28, northern) PMID:11287179
- Rack1: (TS28, western) PMID:23212600
- Rad1: (TS28, northern) PMID:9660799; (TS28, knock-in reporter) PMID:24194600
- Rad21: (TS22, RNA in situ) PMID:14681479; (TS28, RT-PCR)
- Rad21l: (TS28, knock-in reporter) PMID:24194600
- Rad23b: (TS20, RNA in situ)
- Rad50: (TS27, northern) PMID:8910585; (TS28, northern) PMID:8910585; 1 more
- Rad51c: (TS28, northern) PMID:11410366
- Rad51d: (TS28, RT-PCR) PMID:12383505
- Rad54b: (TS22, RNA in situ) PMID:14681479
- Raf1: (TS24, northern) PMID:1690378; (TS28, RT-PCR) PMID:12133899; 2 more
- Rai1: (TS28, RT-PCR) PMID:15746153; (TS27, knock-in reporter) PMID:17517686; 1 more
- Rai14: (TS23, RNA in situ) PMID:11042181; (TS23, RNA in situ) PMID:21267068
- Rala: (TS20, RNA in situ) PMID:11025226; (TS22, RNA in situ) PMID:11025226
- Ralb: (TS22, RNA in situ) PMID:11025226; (TS20, RNA in situ) PMID:11025226
- Ralgapa1: (TS28, northern) PMID:12200424
- Ramp2: (TS28, northern) PMID:10854696
- Ramp3: (TS28, northern) PMID:10854696
- Ran: (TS21, RNA in situ) PMID:11900983
- Ranbp1: (TS28, RT-PCR) PMID:14614146
- Ranbp10: (TS28, knock-in reporter) PMID:24194600; (TS28, RT-PCR) PMID:15537664
- Ranbp2: (TS28, knock-in reporter) PMID:24194600; (TS28, RT-PCR) PMID:11353387
- Rangap1: (TS28, northern) PMID:8314081
- Rap2b: (TS28, knock-in reporter) PMID:24194600
- Rapgef1: (TS28, knock-in reporter) PMID:24194600; (TS28, RT-PCR) PMID:39141165
- Rapgef3: (TS27, RT-PCR) PMID:17557924; (TS26, RT-PCR) PMID:17557924; 1 more
- Rapgef4: (TS26, RT-PCR) PMID:17557924; (TS28, RT-PCR) PMID:17557924; 1 more
- Rara: (TS28, RT-PCR); (TS28, western) PMID:1322315; 2 more
- Rarb: (TS20, RNA in situ) PMID:10021334; (TS18, RNA in situ) PMID:10021334; 6 more
- Rarg: (TS26, RT-PCR) PMID:20843830; (TS28, RT-PCR); 1 more
- Rarres2: (TS23, RNA in situ)
- Rars1: (TS22, RNA in situ) PMID:14681479
- Rars2: (TS22, RNA in situ) PMID:14681479
- Rasa1: (TS28, knock-in reporter) PMID:24194600
- Rasa3: (TS28, knock-in reporter) PMID:24194600
- Rasd1 (RAS, dexamethasone-induced 1): (TS28, knock-in reporter) PMID:24194600
- Rasd2: (TS28, northern) PMID:15199135
- Rasgrp4: (TS28, RT-PCR) PMID:12817022
- Rassf1: (TS28, RT-PCR) PMID:18772348
- Rassf10: (TS26, RT-PCR) PMID:32047266; (TS23, RT-PCR) PMID:32047266; 3 more
- Rassf2: (TS23, RNA in situ)
- Rassf8: (TS28, knock-in reporter) PMID:24194600; (TS23, RNA in situ) PMID:20514026
- Rassf9: (TS26, RNA in situ)
- Raver1: (TS28, northern) PMID:16051233
- Raver2: (TS28, northern) PMID:16051233
- Rax: (TS28, RT-PCR) PMID:15703187
- Rb1: (TS28, northern) PMID:2671991
- Rb1cc1: (TS22, western) PMID:23537899; (TS22, RT-PCR) PMID:23537899; 2 more
- Rbbp4: (TS21, western) PMID:12376095; (TS28, RNase protection) PMID:7503932; 6 more
- Rbbp7: (TS25, western) PMID:12376095; (TS22, western) PMID:12376095; 5 more
- Rbck1: (TS21, RT-PCR) PMID:20956555
- Rbfox1 (RNA binding protein, fox-1 homolog (C. elegans) 1): (TS28, immunohistochemistry) PMID:11471052
- Rbl1: (TS26, northern) PMID:7490090; (TS28, northern) PMID:7490090; 2 more
- Rbl2: (TS28, knock-in reporter) PMID:24194600; (TS28, northern) PMID:9383278; 1 more
- Rbm11: (TS28, RT-PCR) PMID:21984414; (TS28, RT-PCR) PMID:12466854
- Rbm22: (TS28, knock-in reporter) PMID:24194600
- Rbm24: (TS28, RT-PCR) PMID:25313962
- Rbm26: (TS28, knock-in reporter) PMID:24194600
- Rbm34: (TS28, knock-in reporter) PMID:24194600
- Rbm39: (TS23, RNA in situ) PMID:21386911; (TS23, RNA in situ)
- Rbm4: (TS22, RNA in situ) PMID:14681479
- Rbm42: (TS28, northern) PMID:19170760
- Rbm47: (TS28, RNA in situ); (TS26, RNA in situ); 1 more
- Rbm4b: (TS28, knock-in reporter) PMID:24194600
- Rbm6: (TS28, northern) PMID:10353602
- Rbms1: (TS28, knock-in reporter) PMID:24194600
- Rbms2: (TS20, RNA in situ)
- Rbms3: (TS28, RT-PCR) PMID:22372950
- Rbmx: (TS28, knock-in reporter) PMID:24194600
- Rbp1: (TS22, RNA in situ) PMID:1966045; (TS21, RNA in situ); 4 more
- Rbp4: (TS28, knock-in reporter) PMID:24194600
- Rbpjl: (TS23, RNA in situ)
- Rbpms: (TS28, RT-PCR) PMID:40602408
- Rbpms2: (TS21, RT-PCR) PMID:17431699; (TS28, RT-PCR) PMID:17431699; 1 more
- Rcan1 (regulator of calcineurin 1): (TS22, RNA in situ) PMID:14681479; (TS28, RT-PCR) PMID:11080588; 3 more
- Rcan3: (TS28, northern) PMID:11080588
- Rcc1: (TS28, RT-PCR) PMID:8842733; (TS26, RNA in situ); 2 more
- Rcc2: (TS28, knock-in reporter) PMID:24194600
- Rccd1: (TS28, knock-in reporter) PMID:24194600
- Rcor2: (TS19, RNA in situ) PMID:10734093
- Rdh1: (TS28, northern) PMID:11562362
- Rdh10: (TS22, RNA in situ) PMID:14681479
- Rdh13: (TS22, RNA in situ) PMID:14681479
- Rdh16f2: (TS23, RNA in situ)
- Rdh19: (TS28, northern) PMID:12855677
- Rdh5: (TS28, northern) PMID:9539749
- Rdh7: (TS26, RT-PCR) PMID:10876094
- Rdx: (TS28, knock-in reporter) PMID:24194600
- Rec8 (REC8 meiotic recombination protein): (TS28, knock-in reporter) PMID:24194600; (TS22, RNA in situ) PMID:14681479; 1 more
- Reck: (TS21, RNA in situ)
- Recql4: (TS28, northern) PMID:19720120; (TS28, knock-in reporter) PMID:24194600
- Redic1: (TS28, RT-PCR) PMID:37612290
- Rel: (TS21, RNA in situ)
- Rela (Rela proto-oncogene, NFKB subunit): (TS22, northern) PMID:10077625
- Relb: (TS22, northern) PMID:10077625
- Reln: (TS24, RNA in situ) PMID:9337136; (TS23, RNA in situ); 1 more
- Rem1: (TS23, RNA in situ)
- Ren1: (TS25, immunohistochemistry) PMID:12163396; (TS26, RT-PCR) PMID:21389089; 14 more
- Ren2: (TS26, RT-PCR) PMID:17425782
- Rer1 (retention in endoplasmic reticulum sorting receptor 1): (TS28, knock-in reporter) PMID:24194600
- Rere: (TS23, RNA in situ) PMID:21267068
- Resf1: (TS24, RNA in situ) PMID:15861396
- Resp18: (TS28, knock-in reporter) PMID:24194600; (TS28, RT-PCR) PMID:21104147
- Rest: (TS28, knock-in reporter) PMID:24194600; (TS21, RNA in situ) PMID:7871435; 1 more
- Ret: (TS23, RT-PCR) PMID:21523854; (TS28, RNA in situ) PMID:10860579; 30 more
- Retnla: (TS28, northern) PMID:11209052
- Retnlb: (TS28, northern) PMID:11209052
- Retreg1: (TS28, northern) PMID:19838196; (TS22, RNA in situ) PMID:19838196; 1 more
- Retreg2: (TS28, northern) PMID:19838196; (TS22, RNA in situ) PMID:19838196
- Retreg3: (TS28, northern) PMID:19838196; (TS22, RNA in situ) PMID:19838196
- Retsat: (TS28, knock-in reporter) PMID:24194600
- Rev3l: (TS28, knock-in reporter) PMID:24194600
- Rexo2: (TS28, knock-in reporter) PMID:24194600
- Rexo4: (TS28, knock-in reporter) PMID:24194600
- Rfc1: (TS28, knock-in reporter) PMID:24194600
- Rffl (ring finger and FYVE like domain containing protein): (TS28, RT-PCR) PMID:12383505
- Rfk: (TS22, RNA in situ) PMID:14681479
- Rfng: (TS28, northern) PMID:10341080
- Rft1: (TS28, knock-in reporter) PMID:24194600
- Rfx3: (TS23, RT-PCR) PMID:24003036
- Rfx6 (regulatory factor X, 6): (TS28, knock-in reporter) PMID:24194600
- Rfx7: (TS28, knock-in reporter) PMID:24194600; (TS22, RNA in situ) PMID:14681479
- Rgl2: (TS28, northern) PMID:8710374; (TS28, RT-PCR); 1 more
- Rgl3: (TS28, northern) PMID:10869344
- Rgp1: (TS28, knock-in reporter) PMID:24194600
- Rgs11: (TS23, RNA in situ)
- Rgs2: (TS28, RT-PCR)
- Rgs3: (TS28, northern) PMID:12036301; (TS28, RT-PCR) PMID:12036301
- Rgs4: (TS28, knock-in reporter); (TS28, RT-PCR)
- Rgs5: (TS28, RT-PCR); (TS28, knock-in reporter) PMID:24194600; 3 more
- Rhbdd2: (TS28, northern) PMID:23386608
- Rhbdf1: (TS28, northern) PMID:8838797; (TS28, knock-in reporter) PMID:24194600
- Rhbdl2: (TS28, RT-PCR) PMID:31202927; (TS28, knock-in reporter) PMID:24194600
- Rhbg: (TS26, RNA in situ); (TS28, RNA in situ)
- Rhd: (TS28, northern) PMID:10495887
- Rhoa: (TS20, RNA in situ); (TS23, RNA in situ) PMID:21267068
- Rhobtb1: (TS28, northern) PMID:12426103
- Rhobtb2: (TS28, northern) PMID:12426103
- Rhobtb3: (TS28, northern) PMID:12426103
- Rhod: (TS28, RT-PCR)
- Rhoj: (TS23, RNA in situ) PMID:28705898
- Rhpn1: (TS28, knock-in reporter) PMID:24194600; (TS23, RNA in situ)
- Rhpn2: (TS28, RT-PCR) PMID:31202927
- Rian: (TS23, RT-PCR) PMID:21855964; (TS20, RT-PCR) PMID:21855964; 7 more
- Ric8a: (TS28, RT-PCR) PMID:17431699; (TS21, RT-PCR) PMID:17431699; 1 more
- Ric8b: (TS28, knock-in reporter) PMID:24194600
- Rida (reactive intermediate imine deaminase A homolog): (TS23, RNA in situ) PMID:21267068; (TS28, RT-PCR)
- Rif1: (TS20, RNA in situ)
- Rilp: (TS28, knock-in reporter) PMID:24194600
- Rilpl1: (TS23, RNA in situ) PMID:21267068; (TS28, knock-in reporter) PMID:24194600
- Rilpl2: (TS28, knock-in reporter) PMID:24194600
- Rimkla: (TS28, northern) PMID:21454531; (TS28, RT-PCR) PMID:21454531
- Rimklb: (TS28, knock-in reporter) PMID:24194600
- Rin3: (TS28, knock-in reporter) PMID:24194600
- Ring1: (TS28, RT-PCR) PMID:15112104
- Rint1: (TS28, knock-in reporter) PMID:24194600
- Riok2: (TS28, knock-in reporter) PMID:24194600; (TS20, RNA in situ)
- Ripk1: (TS28, western) PMID:31519886
- Ripk3 (receptor-interacting serine-threonine kinase 3): (TS28, knock-in reporter) PMID:24194600
- Ripk4: (TS22, RNA in situ) PMID:12466854; (TS28, RT-PCR) PMID:12466854
- Ripor1: (TS28, RT-PCR) PMID:15537664
- Ripor2: (TS28, RT-PCR) PMID:24958875; (TS23, RT-PCR) PMID:24958875
- Ripply3: (TS22, RNA in situ) PMID:12466854; (TS28, RT-PCR) PMID:12466854
- Rlf: (TS28, western) PMID:25857663
- Rlim: (TS28, northern) PMID:11013082
- Rln1: (TS28, knock-in reporter) PMID:24194600
- Rln3: (TS28, knock-in reporter) PMID:24194600
- Rmc1: (TS28, northern) PMID:9211850
- Rmp64: (TS28, knock-in reporter) PMID:24194600
- Rn7sk: (TS28, RT-PCR) PMID:29091296
- Rnaset2a: (TS22, RNA in situ) PMID:14681479; (TS23, RNA in situ) PMID:21267068
- Rnaset2b: (TS23, RNA in situ) PMID:21267068; (TS28, knock-in reporter) PMID:24194600; 1 more
- Rnd3: (TS28, RT-PCR) PMID:23630292
- Rnf10: (TS28, knock-in reporter) PMID:24194600
- Rnf11: (TS28, northern) PMID:10673045; (TS28, RT-PCR) PMID:21574244
- Rnf111: (TS22, western) PMID:23537899; (TS24, western) PMID:23537899; 2 more
- Rnf121: (TS28, knock-in reporter) PMID:24194600
- Rnf128: (TS22, RNA in situ) PMID:14681479
- Rnf13: (TS28, RT-PCR) PMID:19292867; (TS28, knock-in reporter) PMID:24194600
- Rnf133: (TS28, knock-in reporter) PMID:24194600
- Rnf138: (TS23, RNA in situ) PMID:21267068
- Rnf141: (TS28, northern) PMID:12804569
- Rnf149: (TS22, RNA in situ) PMID:14681479
- Rnf166: (TS28, western) PMID:33130818; (TS28, RT-PCR) PMID:33130818
- Rnf17: (TS28, western) PMID:19345099
- Rnf180: (TS28, northern) PMID:18363970
- Rnf183: (TS28, knock-in reporter) PMID:24194600
- Rnf186: (TS28, knock-in reporter) PMID:24194600; (TS23, RNA in situ)
- Rnf213: (TS23, RNA in situ) PMID:21267068
- Rnf25: (TS28, knock-in reporter) PMID:24194600
- Rnf31: (TS28, RT-PCR) PMID:11345588; (TS28, western) PMID:14678832; 3 more
- Rnf4: (TS24, RNA in situ) PMID:9479498; (TS21, RNA in situ) PMID:9479498; 2 more
- Rngtt: (TS28, northern) PMID:9371772
- Rnmt: (TS23, RNA in situ) PMID:21267068; (TS28, knock-in reporter) PMID:24194600
- Rnpc3: (TS23, RNA in situ)
- Robo1: (TS27, western) PMID:12123796; (TS28, western) PMID:12123796; 5 more
- Robo2: (TS21, RNA in situ) PMID:10842075; (TS25, RNA in situ) PMID:10842075; 2 more
- Rock1: (TS28, northern) PMID:8772201
- Rock2: (TS28, northern) PMID:8772201
- Rogdi: (TS28, RT-PCR) PMID:11740862; (TS22, RNA in situ) PMID:38172607
- Ror1: (TS27, RT-PCR) PMID:27162350; (TS22, RNA in situ) PMID:14681479
- Ror2: (TS23, RNA in situ) PMID:28705898; (TS22, RNA in situ) PMID:19785987; 1 more
- Rora: (TS28, northern) PMID:7838156; (TS22, RNA in situ) PMID:17953485; 2 more
- Ros1: (TS27, RT-PCR) PMID:8544427; (TS21, RT-PCR) PMID:8544427; 12 more
- Rp2: (TS28, northern) PMID:9697692
- Rp9: (TS28, knock-in reporter) PMID:24194600
- Rpe: (TS22, RNA in situ) PMID:14681479
- Rpgr: (TS26, RT-PCR) PMID:40247090; (TS28, RT-PCR) PMID:9677393; 1 more
- Rpl10a: (TS28, northern) PMID:7609734
- Rpl24: (TS28, northern) PMID:19273598; (TS28, western) PMID:19273598
- Rpl28: (TS28, northern) PMID:7515017
- Rpl29: (TS28, northern) PMID:8224911
- Rpl5: (TS28, northern) PMID:12051830
- Rpl6: (TS28, northern) PMID:12031506
- Rpl7a: (TS28, western) PMID:19273598
- Rplp0: (TS28, northern) PMID:18391541
- Rpn1: (TS22, RNA in situ) PMID:14681479
- Rpn2: (TS22, RNA in situ) PMID:14681479
- Rpp14: (TS22, RNA in situ) PMID:14681479
- Rpp25 (ribonuclease P/MRP 25 subunit): (TS22, RNA in situ) PMID:14681479
- Rpp30 (ribonuclease P/MRP 30 subunit): (TS23, RNA in situ) PMID:21267068
- Rprd1b: (TS28, western) PMID:22264791; (TS28, immunohistochemistry) PMID:22264791
- Rprm: (TS23, RNA in situ) PMID:21267068
- Rps14: (TS23, RNA in situ) PMID:28705898
- Rps18: (TS28, RT-PCR) PMID:15112104
- Rps19bp1: (TS28, knock-in reporter) PMID:24194600
- Rps27l: (TS23, RNA in situ) PMID:21267068
- Rps28: (TS28, RT-PCR) PMID:15112104
- Rps29: (TS28, RT-PCR)
- Rps3: (TS23, RNA in situ) PMID:28705898
- Rps4x: (TS28, RT-PCR)
- Rps5: (TS28, RT-PCR) PMID:12466854
- Rps6: (TS28, western) PMID:19273598; (TS28, western) PMID:19843504; 2 more
- Rps6ka2 (ribosomal protein S6 kinase A2): (TS22, RNA in situ) PMID:14681479
- Rps6ka3: (TS21, RNA in situ) PMID:12711546; (TS25, RNA in situ) PMID:12711546
- Rps6ka6: (TS23, RNA in situ) PMID:21267068; (TS20, RNA in situ)
- Rps6kl1: (TS28, knock-in reporter) PMID:24194600
- Rps9: (TS20, RNA in situ); (TS21, RNA in situ)
- Rpsa: (TS28, RT-PCR)
- Rptor: (TS28, knock-in reporter) PMID:24194600
- Rpusd2: (TS28, knock-in reporter) PMID:24194600
- Rrad: (TS28, northern) PMID:16221735; (TS28, knock-in reporter) PMID:24194600
- Rras: (TS25, immunohistochemistry) PMID:16467383; (TS28, RT-PCR)
- Rras2: (TS28, western) PMID:16980617; (TS28, RT-PCR) PMID:22535521; 1 more
- Rrbp1: (TS28, northern) PMID:11167022
- Rrm1: (TS22, RNA in situ) PMID:14681479; (TS28, knock-in reporter) PMID:24194600
- Rrm2: (TS23, RNA in situ) PMID:21267068; (TS22, RNA in situ) PMID:14681479
- Rrm2b: (TS22, RNA in situ) PMID:14681479
- Rrp1: (TS28, RT-PCR) PMID:12466854
- Rrp15: (TS25, RNA in situ) PMID:17163456; (TS27, RNA in situ) PMID:17163456
- Rrp1b: (TS22, RNA in situ) PMID:12466854; (TS28, RT-PCR) PMID:12466854
- Rrp8: (TS28, knock-in reporter) PMID:24194600
- Rsbn1: (TS28, knock-in reporter) PMID:24194600
- Rsl1d1: (TS28, northern) PMID:17158916
- Rsph1: (TS28, RT-PCR) PMID:12466854
- Rspo1: (TS21, RNA in situ); (TS22, RT-PCR) PMID:23192966; 6 more
- Rspo3: (TS22, RT-PCR) PMID:23192966; (TS20, RNA in situ) PMID:17035101; 4 more

Identifier: EMAPA:17373
Parent terms: is a organ; part of urinary system
Child terms with annotated genes: metanephric mesenchyme (1186); primitive collecting duct (1344); renal pelvis (372); renal cortex (2616); nephrogenic interstitium (152); early nephron (1143); renal calyx (293); renal capsule (71); renal medulla (803); cap mesenchyme (1049); pretubular aggregate (84); renal vesicle (193); comma-shaped body (168); ureteric trunk (1131); nephrogenic zone (1502); s-shaped body (370); capillary loop renal corpuscle (172); renal tubule (779); developing vasculature of metanephros (23); collecting duct (1425); stage IV immature nephron (847); mature nephron (862); renal interstitium (1299); renal capillary (44); renal small blood vessel (97); metanephros epithelium (205); metanephros glomerular epithelium (2); nephron (1231); renal corpuscle (32); metanephros parietal epithelium (45); metanephros visceral epithelium (140); mesenchyme of metanephros (269); renal lymphatic (6)
